Bacterial 23S ribosomal RNA (Bact 23S rRNA)
Therapeutic Target Database, successful target

Synonyms: RrnL; Plastid 23S rRNA

Drugs by highest clinical status
Approved: Thiamphenicol (modulator); Linezolid (binder); Lefamulin; Spiramycin (binder); Macrolides (binder); Lopinavir (modulator); Chloramphenicol (binder)
Phase 3: Cethromycin (inhibitor)
Phase 2: EDP-420 (inhibitor); Oxazolidinones (inhibitor)
Investigative: Micrococcin (binder); Thiostrepton (binder)
